Set: Abnormal Cochlear Outer Hair Cell Physiology MP:0004434
Species: Mus musculus
Database: Enrichr library MGI Mammalian Phenotype Level 4 2024
Set type: genes associated with a phenotype
Resource: http://www.informatics.jax.org/

Genes (14):
Cib2, Hpn, Cdh23, Tecta, Whrn, Kcnq4, Tmem63b, Chrna9, Cacna1d, Thrb, Fscn2, Slc26a5, Adgrv1, Psap
